# water transport

Organism: Pseudomonas aeruginosa PAO1
Source: Gene Ontology annotations
Aspect: biological process
Evidence codes: IBA biological aspect of ancestor; IEA electronic annotation

The directed movement of water (H2O) into, out of or within a cell, or between cells, by means of some agent such as a transporter or pore.

Genes annotated directly (1):
- aqpZ (aquaporin Z): involved in, IEA; IBA

Identifier: GO:0006833
Parent terms: is a fluid transport
